Gene list: metal ion transport (GO:0030001)
Species: Caenorhabditis elegans
Database: WormEnrichr library GO Biological Process 2018
Set type: genes annotated to a Gene Ontology biological process

Genes (19):
- acd-1 (DEgenerin Like)
- cuc-1 (Copper transport protein ATOX1)
- eat-6 (Sodium/potassium-transporting ATPase subunit alpha)
- egl-2 (Potassium voltage-gated channel protein eag)
- exp-1 (Gamma-aminobutyric acid receptor exp-1)
- flr-1 (amiloride-sensitive sodium channel family protein)
- kcc-1 (K+/Cl-Cotransporter;Solute carrier family 12 member 6)
- kcc-2 (K+/Cl-Cotransporter)
- kqt-1 (Potassium voltage-gated channel subfamily KQT member 5)
- kqt-3 (Potassium voltage-gated channel subfamily KQT member 1)
- kvs-1 (BTB domain-containing protein)
- nhx-9 (putative Na(+)/H(+) antiporter nhx-9)
- slo-1 (BK channel;Calcium-activated potassium channel slo-1)
- slo-2 (RCK N-terminal domain-containing protein)
- smf-1 (NRAMP-like transporter smf-1)
- smf-2 (NRAMP-like transporter smf-2)
- smf-3 (NRAMP-like transporter smf-3)
- sup-9 (Two pore potassium channel protein sup-9)
- twk-18 (TWiK family of potassium channels protein 18)
